GO term: negative regulation of angiogenesis
Species: Rattus norvegicus
Database: Gene Ontology annotations
Description: Any process that stops, prevents, or reduces the frequency, rate or extent of angiogenesis.
Identifier: GO:0016525
Synonyms: down regulation of angiogenesis; down-regulation of angiogenesis; downregulation of angiogenesis
Parent terms: is a regulation of angiogenesis; is a negative regulation of blood vessel morphogenesis
Regulates: negatively regulates angiogenesis
Child terms with annotated genes: negative regulation of vascular wound healing (7); negative regulation of sprouting angiogenesis (30); negative regulation of blood vessel branching (1)
Aspect: biological process
Evidence codes: IBA biological aspect of ancestor; IDA direct assay; IEA electronic annotation; IEP expression pattern; IMP mutant phenotype; ISO sequence orthology; ISS sequence or structural similarity; TAS traceable author statement

Genes annotated directly (29):
- Abcc8 (ATP binding cassette subfamily C member 8): involved in, IMP PMID:23149556
- Adgrb2 (adhesion G protein-coupled receptor B2): involved in, IEA
- Adgrb3 (adhesion G protein-coupled receptor B3): involved in, IEA
- Adrb2 (adrenoceptor beta 2): involved in, IMP PMID:22495178
- Agt (angiotensinogen): involved in, IDA PMID:21281454
- Aimp1 (aminoacyl tRNA synthetase complex-interacting multifunctional protein 1): involved in, TAS PMID:12429238
- Cd36 (CD36 molecule): involved in, IMP PMID:18772338; ISO
- Cd36l1 (CD36 molecule like 1): involved in, IMP PMID:18772338; ISO
- Cnmd (chondromodulin): acts upstream of or within, ISO | involved in, TAS PMID:15200412; IBA; IEA; ISO
- Cxcl10 (C-X-C motif chemokine ligand 10): involved in, IDA PMID:9288136; IEA; ISO
- Hhex (hematopoietically expressed homeobox): involved in, IDA PMID:15016828; IEA; ISO
- Ism1 (isthmin 1): involved in, IBA; ISO
- Krit1 (KRIT1, ankyrin repeat containing): involved in, IBA; IEA; ISO
- Lif (LIF, interleukin 6 family cytokine): involved in, IDA PMID:16643897
- LOC134486712 (platelet glycoprotein 4-like): involved in, IMP PMID:18772338; ISO
- Mir193 (microRNA 193): involved in, IMP (occurs in microvascular endothelial cell; occurs in myocardium) PMID:28735866
- Mir205 (microRNA 205): acts upstream of, ISO
- Mir21 (microRNA 21): involved in, IMP PMID:28880208
- Mir24-1 (microRNA 24-1): acts upstream of, ISO | involved in, ISO
- Mir24-2 (microRNA 24-2): acts upstream of, ISO | involved in, ISO
- Ngfr (nerve growth factor receptor): involved in, IMP PMID:23920372
- Pml (PML nuclear body scaffold): acts upstream of or within, ISO | involved in, IEA; ISO
- Ptn (pleiotrophin): involved in, IMP PMID:17881084
- Serpina3c (serine (or cysteine) proteinase inhibitor, clade A, member 3C): involved in, IMP PMID:12743698
- Serpinf1 (serpin family F member 1): involved in, TAS PMID:15616035; IEA; ISO
- Thbs1 (thrombospondin 1): acts upstream of or within, ISO | involved in, IDA PMID:18772338; IBA; IEA; ISO
- Thbs2 (thrombospondin 2): involved in, IDA PMID:11835157; IEP PMID:12511771; IBA; IEA; 1 more
- Tnmd (tenomodulin): acts upstream of or within, ISO | involved in, IBA
- Vash1 (vasohibin 1): acts upstream of or within, ISO | involved in, IEA; ISO

Genes annotated directly: involved in, IEA; ISO (19):
Minar1, Fyn, Faslg, Sema4a, Cldn5, Foxj2, Il17f, Angpt4, Klf4, Col4a2, Cd160, Atp2b4, Sema3e, Adgrb1, Foxo4, Stab1, Emilin1, Ago1, Ccl2

Genes annotated directly: involved in, ISS; IEA; ISO (4):
- Naxe (NAD(P)HX epimerase)
- Hrg (histidine-rich glycoprotein)
- Hrgl1 (histidine-rich glycoprotein like 1)
- Ptprm (protein tyrosine phosphatase, receptor type, M)

Genes annotated directly: acts upstream of or within, ISO (15):
Adamts1, Amot, Angpt2, Ccn6, Crhr2, Cx3cr1, Dcn, Ecscr, Epha2, Gpr4, Gtf2i, Nf1, Optc, Tcf4, Tie1

Genes annotated directly: involved in, ISO (59):
- Apoh (apolipoprotein H)
- Atf2 (activating transcription factor 2)
- Col4a3 (collagen type IV alpha 3 chain)
- Ctnnb1 (catenin beta 1)
- Cxcr3 (C-X-C motif chemokine receptor 3)
- Efna3 (ephrin A3)
- Fbln5 (fibulin 5)
- Foxc1 (forkhead box C1)
- Gadd45a (growth arrest and DNA-damage-inducible, alpha)
- Hgs (hepatocyte growth factor-regulated tyrosine kinase substrate)
- Hoxa5 (homeo box A5)
- Mecp2 (methyl CpG binding protein 2)
- Mir106b (microRNA 106b)
- Mir125a (microRNA 125a)
- Mir125b1 (microRNA 125b-1)
- Mir125b2 (microRNA 125b-2)
- Mir137 (microRNA 137)
- Mir143 (microRNA 143)
- Mir145 (microRNA 145)
- Mir146a (microRNA 146a)
- Mir15b (microRNA 15b)
- Mir16-2 (microRNA 16-2)
- Mir185 (microRNA 185)
- Mir200b (microRNA 200b)
- Mir20b (microRNA 20b)
- Mir212 (microRNA 212)
- Mir214 (microRNA 214)
- Mir217 (microRNA 217)
- Mir222 (microRNA 222)
- Mir29a (microRNA 29a)
- Mir30b (microRNA 30b)
- Mir322 (microRNA 322)
- Mir322-2 (microRNA mir-322-2)
- Mir34a (microRNA 34a)
- Mir361 (microRNA 361)
- Mir503 (microRNA 503)
- Mir503-2 (microRNA mir-503-2)
- Mir92a1 (microRNA 92a-1)
- Mir92a2 (microRNA 92a-2)
- Pgk1 (phosphoglycerate kinase 1)
- Plk2 (polo-like kinase 2)
- Pparg (peroxisome proliferator-activated receptor gamma)
- Ptpn6 (protein tyrosine phosphatase, non-receptor type 6)
- Qki (QKI, KH domain containing RNA binding)
- Rela (RELA proto-oncogene, NF-kB subunit)
- Rgcc (regulator of cell cycle)
- Rock1 (Rho-associated coiled-coil containing protein kinase 1)
- Rock2 (Rho-associated coiled-coil containing protein kinase 2)
- RT1-M3-1 (RT1 class Ib, locus M3, gene 1)
- Sema6a (semaphorin 6A)
- Shc1 (SHC adaptor protein 1)
- Sparc (secreted protein acidic and cysteine rich)
- Spred1 (sprouty-related, EVH1 domain containing 1)
- Spry2 (sprouty RTK signaling antagonist 2)
- Stat1 (signal transducer and activator of transcription 1)
- Stat4 (signal transducer and activator of transcription 4)
- Tek (TEK receptor tyrosine kinase)
- Tgfb2 (transforming growth factor, beta 2)
- Thbs4 (thrombospondin 4)

Genes annotated directly: involved in, ISS; ISO (8):
Pde3b, Alox5, Pf4, Sars1, Sulf1, Ccr2, Synj2bp, Dab2ip

Further genes annotated to more specific terms (28):
Mir20a, Sh2b3, Flt1, Mir30c1, Stard13, Slc12a2, Pik3cb, Mir138-1, Mir18a, Mir377, Epn2, Zfp354c, Mir30e, Tafa5, Epn1, Serpine1, Ctnnd1, Klf2, Mir375, Mir17, Mir138-2, E2f2, Creb3l1, Tnf, Mir106a,
Mir221, Mir30c2, Mir19a
